microRNA set: muscle filament sliding (GO:0030049)
Species: Mus musculus
Database: miEAA, GO Annotations indirect mature

microRNAs (18):
mmu-miR-124-3p, mmu-miR-181a-5p, mmu-miR-1a-3p, mmu-miR-290a-3p, mmu-miR-291a-3p, mmu-miR-291b-3p, mmu-miR-292a-3p, mmu-miR-294-3p, mmu-miR-295-3p, mmu-miR-302a-3p, mmu-miR-302b-3p, mmu-miR-302d-3p, mmu-miR-3072-3p, mmu-miR-467a-5p, mmu-miR-467b-5p, mmu-miR-467c-5p, mmu-miR-467d-5p, mmu-miR-9-5p
